Organism: Homo sapiens
Source: miEAA, NPInter mature

microRNAs (15):
hsa-miR-130a-3p, hsa-miR-130b-3p, hsa-miR-146a-3p, hsa-miR-146b-5p, hsa-miR-154-3p, hsa-miR-219a-5p, hsa-miR-301a-3p, hsa-miR-301b-3p, hsa-miR-362-5p, hsa-miR-3666, hsa-miR-4295, hsa-miR-454-3p, hsa-miR-4782-5p, hsa-miR-500b-5p, hsa-miR-7153-5p

microRNA set: RP11-83A24.1
